Organism: Homo sapiens
Source: KEA3, BioGRID 2021 library
Content: binding partners from BioGRID

Interacting proteins (19):
ANXA2, CAMK2D, CLPB, DGKD, ECHDC1, H1-3, HUWE1, IFNL1, IMPDH1, INSR, MAPK6, NAA50, PNPO, PRP4K, REST, SDF4, STAT1, WDR18, ZNF223

Kinase: MOK (MOK protein kinase)
